# intein-mediated protein splicing

Organism: Dictyostelium discoideum
Source: Gene Ontology annotations
Aspect: biological process
Evidence codes: IEA electronic annotation

The removal of an internal amino acid sequence (an intein) from a protein during protein maturation; the excision of inteins is precise and the N- and C-terminal exteins are joined by a normal peptide bond. Protein splicing involves 4 nucleophilic displacements by the 3 conserved splice junction residues.

Genes annotated directly (1):
- rpc2 (RNA polymerase III, second largest subunit): involved in, IEA

Identifier: GO:0016539
Parent terms: is a protein splicing
